Organism: Homo sapiens
Source: Harmonizome
Interactions between viruses and human proteins manually curated from literature

MCM7 (Human papillomavirus type 58)
BRD4, DLG1, MAGI1 (Cottontail rabbit papillomavirus (strain Kansas))
TNPO1 (Human papillomavirus type 45)
BTRC, CD4 (Human immunodeficiency virus type 1 (isolate HXB3))
SOCS1, TUBA3D, UBC (Human immunodeficiency virus type 1 group M subtype B (isolate MN))
FYN, HCK, LYN, SRC (Human immunodeficiency virus type 1 (isolate Lai))
CSNK2B, PPARG (Hepatitis C virus genotype 1b (isolate Japanese))
HCK, LYN, SRC (Human immunodeficiency virus type 1 (isolate ELI))
DLG1, UBE3A (Human papillomavirus type 3)
HNRNPK (African swine fever virus)
DLG1 (Cottontail rabbit papillomavirus)
GPS2, PATZ1, TINAGL1, XRCC1 (Human papillomavirus type 1a)

Collection: Virus MINT Protein-Virus Interactions
